# PMC8805254-12916 2022 2245 MOESM2 ESM.docx-0-MYCN MYCN

Organism: Homo sapiens
Source: Enrichr library Rummagene transcription factors
Set type: gene sets mined from supplementary tables of open-access papers
Resource: https://rummagene.com/

Genes (14):
NOTCH2, PALB2, NOTCH3, NKX2-1, NRG3, NOTCH1, NF1, NFE2L2, NTRK3, NRG1, NRAS, NTRK1, NTRK2, PDCD1LG2

Study: PMC8805254
